Organism: Gallus gallus
Source: miEAA, GO Annotations indirect mature

microRNAs (1):
gga-miR-221-3p

microRNA set: branching involved in ureteric bud morphogenesis (GO:0001658)
